IRF2 (interferon regulatory factor 2)
Homo sapiens, ChEA3 tissue library, pancreas

Content: genes co-expressed with the factor in samples of this tissue

Co-expressed genes (300):
CYTIP, APBB1IP, GIMAP6, GIMAP7, BCL2, LCP2, CYRIA, TIPE2, PIK3CG, EVI2B, LYN, GIMAP4, ARHGAP25, IKZF1, TAGAP, AL078584.1, ARHGEF6, CD48, AIF1, DOCK2, C1orf115, STK17B, FGR, GIMAP5, HCLS1,
CD52, RCSD1, C19orf38, STAP1, GAPT, SYK, MNDA, CALHM6, LY86, AC013264.1, TYROBP, TBX21, TRGC2, PLEK, SASH3, TASL, GIMAP1, GMFG, NKG7, TMEM71, AQP9, ERG, GIMAP8, PPP1R16B, JAML,
SNX20, GIMAP2, CYBB, NCF2, HCK, GVINP1, SLA, PTPRCAP, RASSF2, FYB1, CASP1, PIK3R5, FCGR3A, NFATC2, KLRB1, ABI3, SP140, S100A9, CD53, IRAG2, DOCK8, IRF8, CX3CR1, S100A8, BTK,
TRAT1, FLI1, ARHGDIB, STX11, CST7, TFEC, FABP4, GNLY, BCL11B, GPSM3, LSP1, TNFSF8, MBNL3, FAM107A, C1orf162, WAS, LRRK2, TRAF3IP3, SIGLEC9, GZMH, BCL2A1, PRKCQ, ZEB2, GYPC, MEF2C,
CCL14, IL16, BTLA, PRKCB, CXCR2, PIP4K2A, AC009950.1, IPCEF1, S100A12, NCKAP1L, GPR65, ZNF366, GPR174, CD300A, CARD6, GIT2, SH2D1A, GZMA, TRIM21, CD2, NCF1, BANK1, SIGLEC17P, GZMB, FCRL6,
RAB8A, STK10, PHOSPHO1, FCGR3B, SMAP2, SAMSN1, MEOX2, LCP1, CEACAM21, ZNF831, TRAK2, THEMIS, EPB41, PYHIN1, BIN2, ICAM3, MOB3A, P2RY10, BCL6B, WIPF1, CD244, EVI2A, LILRA4, H4C13, ZCCHC7,
PCMTD1, MPEG1, PRKCH, RASSF3, SKAP1, NIN, GNGT2, TRAC, CD86, PTPN22, NCF1B, HBA2, NCF4, XXBAC-BCX360G3.2, XXBAC-BPG554J19.2, FAM78A, RAB8B, PRF1, MYCT1, GYPA, FPR1, ANO2, LILRA1, CLIC2, CLEC10A,
MYO1G, CXCR1, NFATC3, TRIM34, FLACC1, MATK, FNBP1, FGFBP2, IRF4, UBASH3A, NCR1, CCL4, SPTA1, CD5L, ARHGAP15, DNASE1L3, TXK, SPI1, MKRN1, TNF, PROK2, MEFV, ANP32B, RP11-206L10.8, MBD2,
SCLT1, APOL3, GAB3, DOK2, PTPN6, GYPB, ARAP2, HBA1, CD247, SLAMF1, NHSL2, CTB-133G6.1, PTPRC, IL18RAP, CCDC69, STK4, CEACAM3, TCL1A, FCN1, ARL11, SEPTIN6, FGL2, LST1, IFIT1B, TRIM58,
RIPOR2, KLF1, CD3E, ADGRE3, TUT7, LRCH1, IL2RB, BCL11A, BPGM, ARHGAP9, MORC3, MSX2P1, DTHD1, CD300LB, GBP5, ZEB1, NFE2, CA1, AKNA, SLAMF6, ADGRE1, MYO1F, KLRC4-KLRK1, DCAF12, RP11-75L1.2,
L3MBTL3, TRGV7, H2AC16, PLAC8, LYL1, IRAK3, OSTF1, CISH, FPR2, AC079325.6, SNCA, ARHGAP31, TRIM10, FAM13B, CCR1, TLR4, TXLNB, ADIPOR1, C11orf21, CD37, SIGLEC7, SPIC, RUBCNL, PSTPIP1, FASLG,
SH2D3C, HBM, HLA-DPB1, ZNF75A, DENND2D, ALAS2, TAOK3, TCP11L2, CLEC4A, RAC2, ITGA4, PALMD, RP11-438J1.1, H3C11, OR2W3, PNRC1, RP11-849F2.7, MYL4, TRBC1, IKZF3, IGLL5, HBB, STX7, CD46P1, ERBIN
